# Apoptosis modulation by HSP70

Organism: Homo sapiens
Source: Harmonizome dataset WikiPathways Pathways 2024
Set type: pathway
Association: protein-pathway associations from curated pathways
Measurement: association by literature curation

Genes (19):
- NFKB1 (nuclear factor kappa B subunit 1)
- CASP7 (caspase 7)
- CASP6 (caspase 6)
- RIPK1 (receptor interacting serine/threonine kinase 1)
- TNFRSF1A (TNF receptor superfamily member 1A)
- FADD (Fas associated via death domain)
- CASP8 (caspase 8)
- MAPK10 (mitogen-activated protein kinase 10)
- MAP3K1 (mitogen-activated protein kinase kinase kinase 1)
- FASLG (Fas ligand)
- AIFM1 (apoptosis inducing factor mitochondria associated 1)
- BID (BH3 interacting domain death agonist)
- FAS (Fas cell surface death receptor)
- CASP3 (caspase 3)
- CASP2 (caspase 2)
- CYCS (cytochrome c, somatic)
- CASP9 (caspase 9)
- APAF1 (apoptotic peptidase activating factor 1)
- HSPA1A (heat shock protein family A (Hsp70) member 1A)

Link: https://www.wikipathways.org/pathways/WP384.html
